Gene list: Bruxism
Species: Homo sapiens
Database: Enrichr library Jensen DISEASES
Set type: genes associated with a disease
Resource: http://diseases.jensenlab.org/

Genes (20):
- CEP70 (centrosomal protein 70)
- HTR1A (5-hydroxytryptamine receptor 1A)
- FRRS1L (ferric chelate reductase 1 like)
- SLC6A4 (solute carrier family 6 member 4)
- FDPS (farnesyl diphosphate synthase)
- UNC80 (unc-80 subunit of NALCN channel complex)
- KANTR (KANTR integral membrane protein)
- ADAM23 (ADAM metallopeptidase domain 23)
- TMEM161B (transmembrane protein 161B)
- PHPT1 (phosphohistidine phosphatase 1)
- CWC22 (CWC22 spliceosome associated protein)
- MECP2 (methyl-CpG binding protein 2)
- LCOR (ligand dependent nuclear receptor corepressor)
- EBNA1BP2 (EBNA1 binding protein 2)
- CSRP1 (cysteine and glycine rich protein 1)
- KLF7 (KLF transcription factor 7)
- MGP (matrix Gla protein)
- CDIPT (CDP-diacylglycerol--inositol 3-phosphatidyltransferase)
- HTR2A (5-hydroxytryptamine receptor 2A)
- OMD (osteomodulin)
